Organism: Homo sapiens
Source: DisGeNET, all sources
Class: Sign or Symptom

Score 0.3 or more (3):
PMP22, TBCD, ITM2B

Score 0.1 to 0.3 (35):
ADAR, ATP1A3, COL4A1, DDX3X, SARDH, FUS, GBE1, GJA1, HINT1, LMNB1, LRP4, MT-ATP6, NDUFS3, NEK1, PNP, UCHL1, VCP, GAN, TNFRSF11A, ST3GAL5, SQSTM1, ARFGEF2, POMT1, AGTPBP1, TARDBP,
NUP62, BSCL2, TBK1, LIMS2, CARS2, SLC19A3, NAXE, C9orf72, NEXMIF, CHCHD10

Score below 0.1, mostly text-mined (4):
- GLB1 (galactosidase beta 1)
- IFIH1 (interferon induced with helicase C domain 1)
- C19orf12 (chromosome 19 open reading frame 12)
- ARX (aristaless related homeobox)

Disease: Quadriparesis
UMLS: C0270790
